Organism: Sus scrofa
Source: Gene Ontology annotations
Aspect: biological process
Evidence codes: ISS sequence or structural similarity

Genes annotated directly (1):
- HMGB1 (high mobility group box 1): involved in, ISS

Further genes annotated to more specific terms (13):
- PRKAA1 (protein kinase AMP-activated catalytic subunit alpha 1)
- SLC22A13 (solute carrier family 22 member 13)
- MAPK3 (mitogen-activated protein kinase 3)
- LAG3 (lymphocyte activating 3)
- IL4I1 (interleukin 4 induced 1)
- HSPD1 (heat shock protein family D (Hsp60) member 1)
- FBXO38 (F-box protein 38)
- AHR (aryl hydrocarbon receptor)
- KLHL22 (kelch like family member 22)
- CD274 (CD274 molecule)
- USP5 (ubiquitin specific peptidase 5)
- UFL1 (UFM1 specific ligase 1)
- PDCD1 (programmed cell death 1)

GO term: regulation of T cell mediated immune response to tumor cell
Any process that modulates the frequency, rate, or extent of a T cell mediated immune response to tumor cell.
Identifier: GO:0002840
Synonyms: regulation of T cell mediated immune response to tumour cell; regulation of T lymphocyte mediated immune response to tumor cell; regulation of T-cell mediated immune response to tumor cell; regulation of T-lymphocyte mediated immune response to tumor cell
Parent terms: is a regulation of T cell mediated immunity; is a regulation of immune response to tumor cell
Regulates: regulates T cell mediated immune response to tumor cell
Child terms with annotated genes: negative regulation of T cell mediated immune response to tumor cell (8); positive regulation of T cell mediated immune response to tumor cell (5); regulation of T cell mediated cytotoxicity directed against tumor cell target (1)
